Cell type: Effector memory CD4 T cell, Peripheral blood
Species: Homo sapiens
Database: CellMarker 2.0
Papers: Effects of sex and aging on the immune cell landscape as assessed by single-cell transcriptomic analysis. Proceedings of the National Academy of Sciences of the United States of America 2021 (PMID 34385315)
Tissue: Peripheral blood
Condition: normal

Marker genes (1):
- CCR6 (C-C motif chemokine receptor 6): experiment (PMID 34385315)
